Organism: Sus scrofa
Source: Gene Ontology annotations
Aspect: biological process
Evidence codes: IEA electronic annotation

Genes annotated directly (2):
- BMP4 (bone morphogenetic protein 4): involved in, IEA
- SIX2 (SIX homeobox 2): involved in, IEA

Further genes annotated to more specific terms (12):
- AGT (angiotensinogen)
- GDNF (glial cell derived neurotrophic factor)
- GREM1 (gremlin 1, DAN family BMP antagonist)
- HOXB7 (homeobox B7)
- LGR4 (leucine rich repeat containing G protein-coupled receptor 4)
- LHX1 (LIM homeobox 1)
- SIX4 (SIX homeobox 4)
- SMO (smoothened, frizzled class receptor)
- SOX8 (SRY-box transcription factor 8)
- SOX9 (SRY-box transcription factor 9)
- TACSTD2 (tumor associated calcium signal transducer 2)
- VEGFA (vascular endothelial growth factor A)

GO term: regulation of branching involved in ureteric bud morphogenesis
Any process that modulates the rate, frequency or extent of branching involved in ureteric bud morphogenesis, the process in which the branching structure of the ureteric bud is generated and organized. The ureteric bud is an epithelial tube that grows out from the metanephric duct. The bud elongates and branches to give rise to the ureter and kidney collecting tubules.
Identifier: GO:0090189
Parent terms: is a regulation of morphogenesis of a branching structure; is a regulation of kidney development; is a regulation of morphogenesis of an epithelium; is a regulation of animal organ morphogenesis
Regulates: regulates branching involved in ureteric bud morphogenesis
Child terms with annotated genes: positive regulation of branching involved in ureteric bud morphogenesis (11); negative regulation of branching involved in ureteric bud morphogenesis (1)
